# PMC7346338-12885 2020 7061 MOESM1 ESM.docx-1-GLI3 GLI3

Organism: Homo sapiens
Source: Enrichr library Rummagene transcription factors
Set type: gene sets mined from supplementary tables of open-access papers
Resource: https://rummagene.com/

Genes (42):
- GNA11 (G protein subunit alpha 11)
- GNA13 (G protein subunit alpha 13)
- GNAQ (G protein subunit alpha q)
- GNAS (GNAS complex locus)
- GRIN2A (glutamate ionotropic receptor NMDA type subunit 2A)
- GRM3 (glutamate metabotropic receptor 3)
- GSK3B (glycogen synthase kinase 3 beta)
- H3-3A (H3.3 histone A)
- H3-5 (H3.5 histone)
- HCK (HCK proto-oncogene, Src family tyrosine kinase)
- HGF (hepatocyte growth factor)
- HNF1A (HNF1 homeobox A)
- HRAS (HRas proto-oncogene, GTPase)
- HSD3B1 (hydroxy-delta-5-steroid dehydrogenase, 3 beta- and steroid delta-isomerase 1)
- HSD3B2 (hydroxy-delta-5-steroid dehydrogenase, 3 beta- and steroid delta-isomerase 2)
- HSP90AA1 (heat shock protein 90 alpha family class A member 1)
- HSP90AA4P (heat shock protein 90 alpha family class A member 4, pseudogene)
- IDH1 (isocitrate dehydrogenase (NADP(+)) 1)
- IDH2 (isocitrate dehydrogenase (NADP(+)) 2)
- IGF1R (insulin like growth factor 1 receptor)
- IGF2 (insulin like growth factor 2)
- IKBKE (inhibitor of nuclear factor kappa B kinase subunit epsilon)
- IKZF1 (IKAROS family zinc finger 1)
- IL7R (interleukin 7 receptor)
- INHBA (inhibin subunit beta A)
- INPP4B (inositol polyphosphate-4-phosphatase type II B)
- IRF2 (interferon regulatory factor 2)
- IRF4 (interferon regulatory factor 4)
- IRS2 (insulin receptor substrate 2)
- ITK (IL2 inducible T cell kinase)
- JAK1 (Janus kinase 1)
- JAK2 (Janus kinase 2)
- JAK3 (Janus kinase 3)
- JUN (Jun proto-oncogene, AP-1 transcription factor subunit)
- KAT6A (lysine acetyltransferase 6A)
- KDM5A (lysine demethylase 5A)
- KDM5C (lysine demethylase 5C)
- KDM6A (lysine demethylase 6A)
- KDR (kinase insert domain receptor)
- KEAP1 (kelch like ECH associated protein 1)
- KEL (Kell metallo-endopeptidase (Kell blood group))
- KIT (KIT proto-oncogene, receptor tyrosine kinase)

Study: PMC7346338
